positive regulation of adenylate cyclase-activating G protein-coupled receptor signaling pathway (GO:0106071)
Mus musculus, miEAA, GO Annotations indirect mature

microRNAs (7):
mmu-miR-129-5p, mmu-miR-133a-3p, mmu-miR-329-3p, mmu-miR-362-3p, mmu-miR-466i-3p, mmu-miR-511-5p, mmu-miR-574-5p
